Organism: Mus musculus
Source: singleCellBase
Tissue: Lung

Markers, PMID 32989251 (1):
- Pdpn (podoplanin)

Cell type: AT1 cells, Lung
Papers: STAT3-BDNF-TrkB signaling promotes alveolar epithelial regeneration after lung injury
